Organism: Sus scrofa
Source: Gene Ontology annotations
Aspect: biological process
Evidence codes: IEA electronic annotation

Genes annotated directly (1):
- EMX2 (empty spiracles homeobox 2): involved in, IEA

GO term: stereocilium bundle organization
A process that is carried out at the cellular level which results in the assembly, arrangement of constituent parts, or disassembly of a sensory hair cell stereocilium bundle.
Identifier: GO:0160194
Parent terms: is a cellular component organization
